GO term: response to X-ray
Species: Pseudomonas aeruginosa PAO1
Database: Gene Ontology annotations
Description: Any process that results in a change in state or activity of a cell or an organism (in terms of movement, secretion, enzyme production, gene expression, etc.) as a result of X-ray radiation. An X-ray is a form of electromagnetic radiation with a wavelength in the range of 10 nanometers to 100 picometers (corresponding to frequencies in the range 30 PHz to 3 EHz).
Identifier: GO:0010165
Synonyms: response to X-ray radiation stimulus
Parent terms: is a response to ionizing radiation
Aspect: biological process
Evidence codes: IBA biological aspect of ancestor

Genes annotated directly (1):
- PA2812 (ABC transporter ATP-binding protein): involved in, IBA
